Pulmonary Aspiration
Homo sapiens, Harmonizome dataset DisGeNET Gene-Phenotype Associations

Link: https://www.disgenet.org/browser/0/1/0/C0700198
Set type: phenotype
Association: gene-phenotype associations curated from genetic association studies
Measurement: genetic association by data aggregation from genome-wide association and other genetic association studies

Genes (12):
LAMA2, ADNP, HEXA, SYCE1, GM2A, GLRA1, ATXN8, GPHN, MID1, LRP12, SPECC1L, MATR3
